Disease: latex allergy
Species: Rattus norvegicus
Database: Rat Genome Database disease ontology annotations
Description: An allergic disease that is triggered by latex.
Identifier: DOID:0060532
Synonyms: latex allergies; Latex Hypersensitivities; Latex Hypersensitivity; Natural Rubber Latex Allergy; Rubber Allergies; Rubber Allergy
Parent terms: is a allergic disease
Evidence codes: ISO sequence orthology

Genes annotated directly (3):
- RT1-Bb (RT1 class II, locus Bb): ISO PMID:15536412
- RT1-Db1 (RT1 class II, locus Db1): ISO PMID:15536412
- Scn2a (sodium voltage-gated channel alpha subunit 2): ISO from ClinVar
